GO term: tRNA (cytidine-N3)-methyltransferase activity
Species: Bos taurus
Database: Gene Ontology annotations
Description: Catalysis of the reaction: a cytidine in tRNA + S-adenosyl-L-methionine = an N3-methylcytidine in tRNA + H+ + S-adenosyl-L-homocysteine.
Identifier: GO:0052735
Synonyms: S-adenosyl-L-methionine:tRNA (cytosine-3-)-methyltransferase activity; S-adenosyl-L-methionine:tRNA cytosine-3-methyltransferase activity; transfer ribonucleate cytosine 3-methyltransferase activity; tRNA (cytidine-3-)-methyltransferase activity; tRNA (cytosine 3)-methyltransferase activity; tRNA (cytosine-3-)-methyltransferase activity
Parent terms: is a tRNA (cytidine) methyltransferase activity
Aspect: molecular function
Evidence codes: IBA biological aspect of ancestor; IEA electronic annotation

Genes annotated directly (3):
- METTL2A (methyltransferase 2A, tRNA N3-cytidine): enables, IEA; IBA
- METTL6 (methyltransferase 6, tRNA N3-cytidine): enables, IEA
- METTL8 (methyltransferase 8, tRNA N3-cytidine): enables, IBA
